Organism: Mus musculus
Source: Gene Ontology annotations
Aspect: biological process
Evidence codes: IEA electronic annotation; ISO sequence orthology

Genes annotated directly (3):
- Ecrg4 (ECRG4 augurin precursor): involved in, ISO
- Tac1 (tachykinin 1): involved in, ISO
- Crh (corticotropin releasing hormone): involved in, ISO; IEA

GO term: positive regulation of corticosterone secretion
Any process that activates or increases the frequency, rate or extent of corticosterone secretion.
Identifier: GO:2000854
Parent terms: is a positive regulation of glucocorticoid secretion; is a regulation of corticosterone secretion
Regulates: positively regulates corticosterone secretion
